GO term: cellular hypotonic salinity response
Species: Homo sapiens
Database: Gene Ontology annotations
Description: Any process that results in a change in state or activity of a cell (in terms of movement, secretion, enzyme production, gene expression, etc.) as a result of detection of, or exposure to, a decrease in the concentration of salt (particularly but not exclusively sodium and chloride ions) in the environment.
Identifier: GO:0071477
Synonyms: cellular response to hypotonic salt stress
Parent terms: is a hypotonic salinity response; is a cellular response to salt stress; is a cellular hypotonic response
Aspect: biological process
Evidence codes: IDA direct assay; IEA electronic annotation

Genes annotated directly (3):
- TRPV4 (transient receptor potential cation channel subfamily V member 4): involved in, IEA
- FBP1 (fructose-bisphosphatase 1): involved in, IEA
- SLC12A6 (solute carrier family 12 member 6): involved in, IDA PMID:16048901
